oxidoreductase activity, acting on the CH-CH group of donors
Candida tropicalis MYA-3404, Gene Ontology annotations

Catalysis of an oxidation-reduction (redox) reaction in which a CH-CH group acts as a hydrogen or electron donor and reduces a hydrogen or electron acceptor.

Identifier: GO:0016627
Parent terms: is a oxidoreductase activity
Child terms with annotated genes: succinate dehydrogenase activity (3); dihydroorotate dehydrogenase activity (1); oxidoreductase activity, acting on the CH-CH group of donors, NAD or NADP as acceptor (14); oxidoreductase activity, acting on the CH-CH group of donors, oxygen as acceptor (5); oxidoreductase activity, acting on the CH-CH group of donors, with a flavin as acceptor (4); protoporphyrinogen oxidase activity (1)
Aspect: molecular function
Evidence codes: IEA electronic annotation

Genes annotated directly: enables, IEA (10):
- COX15 (Cox15p)
- CTRG_01263 (succinate dehydrogenase cytochrome b subunit SDH3)
- CTRG_04406 (trans-2-enoyl-CoA reductase (NADPH))
- CTRG_05958 (uncharacterized protein)
- DFG10 (putative polyprenol reductase)
- POX1 (Pox1p)
- POX1-3 (acyl-CoA oxidase)
- PXP2 (Pxp2p)
- SDH1 (succinate dehydrogenase flavoprotein subunit)
- SDH12 (Sdh12p)

Further genes annotated to more specific terms (19):
ERG4 HEM13 OSM2 HEM14 URA1 ERG24 SMM1 ALO1 FAS1 DUS4 CTRG_01391 AIP2 DLD1 MET1 OSM1 TYR1 CTRG_04364 CTRG_02079 MET8
